GO term: peptide antigen binding
Species: Bos taurus
Database: Gene Ontology annotations
Description: Binding to an antigen peptide.
Identifier: GO:0042605
Parent terms: is a antigen binding; is a peptide binding
Aspect: molecular function
Evidence codes: IBA biological aspect of ancestor; IEA electronic annotation

Genes annotated directly: enables, IBA (19):
- A0A3Q1LT19
- A0A3Q1M3D2
- A0A3Q1M845
- A0A3Q1MQC2
- A0A3Q1N0W0
- B2M (beta-2-microglobulin)
- BoLA (major histocompatibility complex, class I, A)
- BOLA-DOA (major histocompatibility complex, class II, DO alpha)
- BOLA-DQA2 (major histocompatibility complex, class II, DQ alpha 2)
- BOLA-DQB1 (MHC class II antigen)
- BOLA-DRB2 (histocompatibility complex, class II, DR beta 2)
- BOLA-DRB3 (major histocompatibility complex, class II, DRB3)
- E1BI37
- F1MUR8
- G5E5T5
- G5E6H7
- LOC512672 (major histocompatibility complex, class I)
- P13752
- P13753

Genes annotated directly: enables, IEA (4):
BOLA-DRA, DHCR24, MAML1, TAPBP
